Organism: Sus scrofa
Source: Gene Ontology annotations
Aspect: cellular component
Evidence codes: IBA biological aspect of ancestor; ISS sequence or structural similarity

Genes annotated directly (3):
- PAFAH1B1 (platelet activating factor acetylhydrolase 1b regulatory subunit 1): part of, ISS
- PAFAH1B2 (platelet activating factor acetylhydrolase 1b catalytic subunit 2): part of, IBA
- PAFAH1B3 (platelet activating factor acetylhydrolase 1b catalytic subunit 3): part of, IBA

GO term: 1-alkyl-2-acetylglycerophosphocholine esterase complex
An enzyme complex composed of two catalytic alpha subunits, which form a catalytic dimer, and a non-catalytic, regulatory beta subunit; the catalytic dimer may be an alpha1/alpha1 or alpha2/alpha2 homodimer, or an alpha1/alpha2 heterodimer. Modulates the action of platelet-activating factor (PAF).
Identifier: GO:0008247
Synonyms: 2-acetyl-1-alkylglycerophosphocholine esterase complex; platelet-activating factor acetylhydrolase complex
Parent terms: is a catalytic complex
